microRNA set: TSTA3
Species: Homo sapiens
Database: miEAA, miRTarBase mature

microRNAs (2):
hsa-miR-26b-5p hsa-miR-346
